Organism: Mus musculus
Source: miEAA, miRBase Seed family mature

microRNAs (1):
- mmu-miR-3093-3p

microRNA set: GUGGACA
